Organism: Bos taurus
Source: Gene Ontology annotations
Aspect: biological process
Evidence codes: IEA electronic annotation; ISS sequence or structural similarity

Genes annotated directly (1):
- ALDH1A1 (aldehyde dehydrogenase 1 family member A1): involved in, ISS; IEA

GO term: fructosamine catabolic process
The chemical reactions and pathways resulting in the breakdown of fructosamine, a fructose molecule containing an amino group in place of a hydroxyl group.
Identifier: GO:0030392
Synonyms: fructosamine breakdown; fructosamine catabolism; fructosamine degradation
Parent terms: is a fructosamine metabolic process; is a amino sugar catabolic process
